Disease: Pleomorphic rhabdomyosarcoma
Species: Homo sapiens
Database: Orphanet rare diseases and associated genes
Description: A rare soft tissue sarcoma characterized by a high-grade lesion occurring almost exclusively in adults, composed of bizarre polygonal, round, and spindle cells with evidence of skeletal muscle differentiation. Patients usually present with a rapidly growing, painful mass located in the deep soft tissues of the extremities, but also other anatomic regions. Prognosis is generally poor.
Identifier: ORPHA:293199
Parent terms: is a Rhabdomyosarcoma

Associated genes (2):
- NF1 (neurofibromin 1): disease-causing somatic mutation(s), PMID:34166060
- TP53 (tumor protein p53): disease-causing germline mutation(s), PMID:7706467
